Organism: Mus musculus
Source: miEAA, miRBase Seed family mature

microRNAs (1):
mmu-miR-296-5p

microRNA set: GGGCCCC
